# HNF4A

Organism: Homo sapiens
Source: Harmonizome dataset JASPAR Predicted Human Transcription Factor Targets 2025
Set type: transcription factor
Association: target gene-transcription factor associations predicted using known transcription factor binding site motifs
Measurement: association by computational motif search

hepatocyte nuclear factor 4, alpha. The protein encoded by this gene is a nuclear transcription factor which binds DNA as a homodimer. The encoded protein controls the expression of several genes, including hepatocyte nuclear factor 1 alpha, a transcription factor which regulates the expression of several hepatic genes. This gene may play a role in development of the liver, kidney, and intestines. Mutations in this gene have been associated with monogenic autosomal dominant non-insulin-dependent diabetes mellitus type I. Alternative splicing of this gene results in multiple transcript variants encoding several different isoforms. [provided by RefSeq, Apr 2012] (NCBI Entrez Gene Database, 3172)

Genes (2500):
H4C15, H3C7, NANOS2, TUBGCP2, MAP4K2, NDUFAB1, SLPI, PGAP1, TRIM49D2, ZKSCAN2, GALP, RSL24D1, PNKD, SLC39A13-AS1, BDKRB1, P2RY8, POLRMT, SLC38A1, ZNF474, ZNF475, GOLGA2, DKKL1, C1D, LDB2, CLDN24,
CRIPT, HNRNPCL4, IL9R, CLEC4F, NOL6, MOGAT1, IFNA2, POTEB3, TPRN, TACR2, OGFR, PRR20E, AP1M1, GRIPAP1, DLC1, UROC1, BET1, ZNF155, CT45A8, TRIM6-TRIM34, ATP1A4, GDNF, FASTKD5, KRT26, TACR1,
GOLGA8R, GOLGA8O, KCNMB3, SYCP2, GNPDA1, H2BC4, SPINT4, OPN1MW3, SHOX, SWI5, FBXL15, AP3B1, TSPY10, MID1IP1, MMAB, MOGAT2, GCLC, DIXDC1, ZFYVE27, LGALS7B, MPZ, PTMA, FCRLB, CT45A10, DPEP1,
USP39, ATP2B4, TYW1B, HS6ST2, TMOD3, ZNF197, PRR23D2, ZNF883, SMOX, PRCC, CLPSL1, SPANXN5, UNC5CL, BAAT, PARVB, GBP1, PTPN7, NXPE4, GOLT1A, BHMT, KRTAP24-1, FBF1, GOLGA8K, PNLIPRP1, MMAA,
CPZ, KDM4E, MYZAP, EPS8L1, ARR3, MAGEA11, CCM2L, NUDT19, PYGO2, OR4F29, OR4F21, OR4F16, PINX1, IL17F, ERLN, SLC35G1, TMEM81, SLC51B, SERPINC1, H2AC11, PTCD1, ZNF574, TMEM150B, DOCK4, UGT2B17,
UGT2A2, GOLGA6L6, GOLGA6L1, GOLGA6L24, GOLGA6L26, HBD, GRK2, CHAMP1, AGPAT1, CATSPER2, VDAC2, ATP7B, UGT1A9, ALPP, LINC02762, FABP1, TMEM150A, PDYN, SEMA4C, ZNF547, OR8B12, TANK, LMNB2, ZNG1F, CTSH,
CLDN22, VCF1, OR2C3, AGXT, KATNB1, MMACHC, CNKSR3, RBAK-RBAKDN, DUSP13B, DYNLT5, GOLGA6L2, VWF, TNNT1, GOLGA6L7, FYCO1, DUSP11, STRA8, DHDH, SLC25A35, TEX11, IP6K2, PRSS55, NPC1L1, GRWD1, GALNT18,
GPR31, VPREB3, PLA2G6, EPX, DPEP3, ZNF850, SPPL2C, SLC9A8, GAR1, HTR4, PTBP1, ZNF679, WSCD1, SMIM26, ADAMTS19, ACCS, H3C13, CALB1, LGALS14, SUV39H2, RNF141, KLHL34, ZP4, SFXN5, FTL,
CENPH, RBM4B, SERPINA2, OR13C5, OR13C2, NHLRC2, OR4C6, MINDY4, ZNF331, PHGDH, SAT2, ZNF396, ETF1, DOK4, MIPEP, MAU2, NR1H3, RACK1, SUCLG1, GKN2, TCP10L, CCL27, CD79A, RBM15, LAMA4,
G6PC2, CLEC1B, ROMO1, GOLGA6A, FBXW12, FNIP2, PXDN, LUC7L2, OPN1SW, HSPA12B, FLT3, SCGB1D1, DCBLD1, PLIN4, CDCA4, SEC22A, SYNGR4, TMEM143, GMNN, SLC35G3, ATRX, PRELID3B, OSBP2, PDK3, HLA-DRB3,
CR2, ATP5MF, ATP5MF-PTCD1, RIPPLY1, IL33, DNMT3L, DCST2, DCST1, SCLY, JMY, DMGDH, CUL7, RGS22, TIGD1, EIF4E2, OR11H6, PPARA, CRACR2B, ENSA, ODF1, LGALS3, SLC13A4, KRTAP10-11, WRAP53, ZNF491,
POLR1D, OR5AU1, TBC1D7, PRAMEF33, ITIH3, GALNT15, AMN, ZNF792, LIG4, DCP2, HNF1A, PODN, GLRX2, ARAF, CYP2A13, SLK, OR10G2, MPZL2, IFNA5, ODF4, IL36A, TRUB1, MAGEA9, RANBP17, NUTM2F,
VEGFA, BBX, FGF23, HID1, ENTHD1, SMLR1, ALG14, KRTAP13-2, OR1N2, BCL11B, RAB43, SPDYE8, LNX1, ZNF320, IFITM10, UBD, KYNU, SPANXN3, FHL5, ZNF296, AMOTL1, SLC34A1, MFAP3L, RGN, BUB1B-PAK6,
TMPRSS13, PIRT, ARHGEF7, TAS2R3, SLC22A24, SPIN4, TUBB, PCNX4, AP3M2, URAD, GGCX, STRA6, EMC10, ASB9, SLC7A8, NOAZFP, NAF1, ZFX, TPCN1, PRIMPOL, NR5A2, CLCN6, RNASE3, PAEP, TPPP2,
MAGEB6, ARPIN-AP3S2, EGR4, TXNDC2, SPANXA2, TMEM236, ALDH5A1, DDTL, CAPN12, SMTNL1, MYH10, GZMK, FES, GABRB3, C1RL, ELOVL7, SOAT1, UBC, ZNF546, DSPP, XAGE1A, TAS2R40, LDLR, RBBP8, GSTCD,
TC2N, DCLRE1A, MTOR, PRAC2, CLEC4G, CNTN4, PRPF31, PLCG1, CHGA, TLR8, ALDH3B2, CEACAM5, PSMB11, TCF7L2, CEMP1, SLC1A1, NSG2, SH2B3, DSN1, PXMP4, FMO4, NFS1, CCL24, ADH6, RILPL2,
RNASE12, TBPL1, SERPINB1, SUSD2, APOA1, MROH2B, RPL39L, CAMK1D, MAG, NADK, PHLDB3, SMYD5, SLC9C2, SIGLEC14, SIGLEC5, CCT8L2, RHOD, RALGAPB, CBX7, EML6, HTR1E, N4BP2L2, IDS, DNAAF3, TINAGL1,
CEACAM19, SLC5A8, ALDH6A1, SLC16A9, SLC6A1, SBDS, SULT1C4, ATOH8, SLC23A1, HELZ2, HAO1, CADPS, TSSK2, CD27, APOC3, CRIPTO3, CT45A7, AKR1C1, ERBB4, MSMO1, WNT1, NIPA1, TCHH, LHCGR, SAXO2,
EFL1, AGAP9, VAMP8, CYP4F11, OR52P1, KATNA1, PHF5A, XPNPEP2, NR1I3, NPY4R2, HIF3A, HERC3, JPH3, C1QTNF5, DHRS3, MAGOHB, ABCA13, ASDURF, LAPTM4A, CSNK2A2, LDHB, ALOX15, BCAT2, OTOS, KLRF2,
SLC48A1, KRTAP23-1, IL12B, DQX1, SUGT1, U2AF1L4, ZNF821, PDZK1IP1, TLR10, PIGF, ACOD1, S100A5, BRD8, PRDM7, COX6A1, IFI27, LHFPL5, TARP, TCEANC, IGSF23, POM121L12, SPATA31F3, TNFSF15, NHSL3, TOMM20L,
ROBO1, MAGEA2B, RGS21, AMER2, SSH1, TRAF5, CXADR, CSF2, PNMA8C, EIF3L, CCDC32, B3GNT3, HLA-DPA1, SEC63, GAL3ST3, EMP1, CLNK, SEC24A, MYL5, MYL10, FUT6, XBP1, AGMO, DDX25, PUS3,
CALM3, RDH5, SLC19A1, HLA-DRB1, EVC, ARL17B, AHCYL1, CCR9, PRICKLE1, CREB3L4, RNF183, UPK1A, CLIP3, NDUFB8, TAF1, AQP8, ZNF19, ZNG1A, FXYD6-FXYD2, IGLL1, PNLIPRP2, CFAP141, MRTFA, CD207, KNG1,
FAM90A12, GEMIN4, OR9G9, GABRB2, PRAC1, IPCEF1, CALR, DNASE1L3, CYP8B1, CEACAM21, FSCN2, CCDC97, G6PC1, PRPF38B, LDLRAD2, FMO1, HIGD1C, ARPC4-TTLL3, METTL9, MEAF6, LIX1, NISCH, ZNF765, NBPF10, KRT33A,
ZNF695, FCGBP, SNRPF, GAL3ST1, MOSMO, KRTAP13-3, TP53RK, CCDC198, TRIM64C, CISD1, ZNF101, COL1A2, TMEM50A, RSRP1, SGCE, PHKG1, PM20D1, SMIM10L2B, SCN2A, SYNGAP1, GPRC5C, DNTT, ASB7, OLFML1, ZC3H8,
FUT3, NSA2, NEBL, CREB3L3, CPNE1, NKIRAS2, AOX1, PPP1R7, MUSK, STK24, MECP2, CDK5RAP2, ABCA1, PRAMEF20, CETN3, MIA3, GRIA1, ZNF605, CHFR, TRPV4, HMGCR, PPOX, CCDC82, JRKL, MAF,
GCNA, CTSL, FKBP2, IL17RB, CUTA, DEFB127, CCDC196, LRRFIP2, LRIT1, PRAMEF12, MGAT4A, PTPRJ, CEND1, TSPAN4, GNL3, ABHD13, BPIFA3, CCDC85A, S100A1, IRAK1BP1, MPZL3, MED12L, AMT, DRC10, GJB3,
RASSF8, ALKBH5, AWAT1, AMMECR1, GNG5B, PCDHA8, DUSP12, HSPB1, SSB, ALG11, PIK3AP1, TSKU, B3GNT2, DNAJC5, TNFRSF1A, SYNDIG1, PINK1, ICAM3, ZBBX, SMIM33, UBE4A, CYP3A43, SH3BGRL, RNASE7, CSF3,
STRC, EIF1, ZDHHC8, TBX10, SLC25A16, PRKRIP1, CXCL13, GNMT, PANK2, KIF24, ADRB2, GBP2, ZNF708, ZSCAN21, CXCR1, CA9, ANKFY1, SLC22A14, TMEM259, ZEB2, ZNF516, SUGP1, AK1, ZNF780B, KLHDC8A,
DAG1, TMEM82, CSNK1E, LHB, PPP2CA, ASPRV1, BLID, AAMP, SMIM22, SEPTIN12, ABI3, GNGT2, SIGLEC15, MGME1, SPRR2B, DPF3, GCNT7, RBCK1, TRIM14, SCAMP4, CCL15, ZHX2, SH2D3C, AKR1C4, IFI44,
RNF5, AMBP, ATP5MK, SLITRK5, PSKH1, TNFAIP8, RBMY1D, TMEM74B, TSNAX-DT, AQP12A, SYS1, ATP6V0E2, OR13A1, CGB7, CEACAM7, USP21, TLX2, APLNR, PTPRZ1, ZNF322, TFPT, MGRN1, KRTAP11-1, DEFB132, OR8U3,
LRPPRC, SEMA3B, FAM234B, BPIFB1, GOLGA7B, SLC2A14, A4GNT, FREM3, ELOF1, DNAJC8, CEP295NL, NLRP9, EDNRB, PON3, UBAP2L, CENPK, PPWD1, PRPS1L1, CELF3, ARHGAP6, GATA6, OR13C9, DDC, WFDC8, MRPL42,
CCPG1, PIERCE2, SLC3A2, GCN1, CBL, KNSTRN, TAAR5, EBF3, RPS15A, FAM24B, TNN, UHMK1, DARS2, PLAAT1, WDR24, TBC1D28, CCDC86, DEFA5, F2RL3, RAP1GAP, IER3IP1, PCDHA6, APOC1, FAHD2B, CRHBP,
KRTAP10-10, SCAMP3, LPCAT3, PLIN3, MDFIC, KLF17, BOD1L1, HADHB, OXER1, PPP1R2B, QKI, FRG2B, FRG2, ZNF181, PPP1R14D, VNN1, PGK1, MED11, DOP1B, GLMN, ATP8A2, BCL2A1, ACOX3, RGL4, MAGEA12,
CSAG1, EIF5, ILDR1, ATP6V0C, PLEKHS1, GANC, LRP12, KRTAP2-2, CRYBA1, AIM2, TRIM49, SIN3B, PFDN6, TAS2R13, FFAR4, FAM135A, CCDC172, STX1A, H2AC4, DCAF10, SYNPO2, TMEM254, TCEAL6, NREP, THOC7,
YIPF6, BTNL3, ZNF277, ZSCAN20, PATE1, PSENEN, MT1B, GPC2, ENTPD1, OR13F1, RNF167, FLVCR2, SOAT2, SIRT7, NT5C1A, MT1H, MAPK1, CCDC163, NELFE, SKIC2, TRIM64B, ANKRD45, NIPSNAP1, ALG10B, OR2G6,
ZNF441, HOXC12, RMND5A, NELL2, MAGEB6B, DGCR2, TAFA4, TMEM89, SRPRB, CDH11, BMF, PPM1L, IGSF10, PRKCE, ZNF512B, FKBP1C, SNX8, OR5T1, C4BPA, UAP1L1, GALNTL6, TCIM, HLA-DMB, USP17L4, STRIP1,
LAYN, LRP1B, MICALL1, AGBL2, BPIFB4, XDH, ANKRD54, SSBP3, LYRM4, CSRP1, ETDB, USP37, ITIH1, PANO1, MAN2B1, WDR83, CBARP, PNMA5, POLR1B, IGHMBP2, MRPL21, PANX3, PLIN5, SIPA1L1, FAM161A,
CHRNE, ANKRD18B, DNAJC28, GNAT2, BCAT1, KDM6A, SUMF2, TMEM63B, DTX3L, MAGEB5, GSTA1, BCL2L13, SERPINB11, TMEM260, ABCB11, OR4C5, YWHAQ, LDAH, ZNF551, CD74, GUCA1ANB-GUCA1A, DEFB105A, CHST2, IRF4, SPATA9,
MYOF, BRINP1, CCR6, GPNMB, FBXO24, MS4A7, MS4A14, OR6K2, UBAC1, SENP1, DCUN1D1, CCDC169-SOHLH2, AGBL3, USP11, NOP9, TLN1, COQ6, PTGDR2, TTI1, RPRD1B, EID3, PRAMEF15, E2F8, PRTFDC1, PFKFB2,
KRT84, KRT3, SLC4A3, COL6A6, DNPEP, GDF15, PROP1, IKZF3, PRRG1, CDH17, KIAA0232, TRMT10C, GOLGA8G, AADACL3, NEXN, TMC4, PDSS1, C8A, VWCE, SYSRN, LOC124905743, MTERF1, ZNF501, WNT2, ANAPC5,
RNF34, IL25, MAP3K10, MUC3B, EIF4G3, VWA5B1, LEPROT, CYSLTR1, TTC36, ERVMER34-1, SLC25A44, PRKD2, USP38, SCN4B, ANXA8L1, ARMCX1, PLAU, EEF1AKMT3, ATP5MG, PRPF3, POLG2, TEX44, CYP2E1, RERE, GRID2,
RAP2A, CACNA1G, FAM90A15, FAM90A20, FAM90A5, FAM90A13, FAM90A14, FAM90A3, RBM23, TFPI, STOML3, LPIN3, ZKSCAN7, SFTPA2, SACM1L, DPH1, TCF7, PTER, AMBRA1, BPNT1, MUC7, SPACA5B, NID1, MAP10, PCSK2,
PKN1, SYN3, PCYT2, SFXN1, GUCY2C, ZNRD2, PGAM4, GPD2, TLR1, TLR6, PRAMEF5, RASSF3, ZNF81, CENPQ, MMUT, TMPRSS2, ATXN7, RIMOC1, RPS3A, WDR88, RPL17-C18orf32, SPARC, EFCAB13, OAF, SEC14L1,
LCE1B, SGF29, OTX2, STEAP3, DUXA, TEX29, SPPL2A, TPI1, MRPS26, RNF20, PGAP4, BACC1, SULT1C3, HRCT1, SURF4, KCNH6, RPS27L, DEFB104B, KLHL10, TRHR, SECTM1, CDC26, LDB3, NNAT, GH1,
CNKSR1, SLC26A4, NANOS3, PEG10, FZD9, NR0B2, BFSP2, IRAG2, SNX2, CHST4, HPD, ANKMY2, MED12, TMEM126A, RAB3D, CERS2, STARD4, RHOBTB1, SEPTIN2, TBX6, CDSN, TMED6, SOX13, USP32, OR10K2,
CAMK4, DEFB103A, PDE4C, AHCYL2, SLC25A34, ZNF177, PRL, CHST13, TBC1D3G, DUT-AS1, ZNF607, ITGA2B, CEP152, CD72, ECHDC2, TMEM205, CYREN, KIF20A, AHRR, ENO3, OR2T2, OR10A2, GGN, KLF6, MYO16,
ZNF697, FOLR3, NFKBIL1, SCGB1D2, SNUPN, FGFR4, SCN10A, LRRC9, ACAD11, ATAD5, RFX5, TES, ACTL10, SPATA25, ADAM15, PABPC5, NIPAL1, ZNF117, ERV3-1, GTF2H1, DGKG, ADISSP, APOO, PPP1R16B, PCYT1A,
FABP7, IL13RA1, VPS45, RFLNB, USP48, CLK4, MSS51, MPC1L, RGS14, ZNF775, SNAP25, EFNB1, TFR2, FBN2, SLC2A12, CAV3, NCAM1, ASB16, FAM81B, CHST5, GSX2, CT55, TRA2A, DDX60, SLC5A4,
CDK15, FOXS1, AKR1B15, PPEF2, CYP2C9, SLC18A1, NOX3, CATIP, AGPAT4, VAV1, TTC33, SPTA1, TBC1D21, GDF3, TNNI3, GFRA1, ZNF556, LTB, HEATR9, GP6, JDP2, IL1R2, VTA1, LRRC51, KLRG1,
NLRP4, MFSD12, STXBP6, KCNK18, ZC3H18, DOK3, KRTAP9-7, DESI2, APELA, NEMF, LTV1, TNKS, TAC3, FMNL2, GID4, GAGE12B, CERS4, RINT1, RRAD, SEMA6D, RABGGTA, HSPB2, SLC6A17, PICALM, TDG,
UQCC6, SCGB1A1, MINAR1, ABCG4, GRK7, OR6T1, OR1L8, GYS2, IFIT5, LRRC8D, UGT2A3, UNC13D, ABTB2, MC4R, NUDT10, ADAT3, ZNF287, MVK, MAGEB16, GABPA, SPANXN2, MPP2, SPINK9, PAX4, CEACAM20,
ACSM1, KCTD17, KRABD4, TRIM45, TBC1D2, FAM90A24, DLST, ZNF429, MAGEB17, PCDHB16, OR8K5, PRTN3, DDI1, MUC21, ADAM30, APOE, RHD, CCDC77, KDM5A, CDH5, METAP1, TFEB, OR1B1, ADM, ISOC1,
NDC1, CFAP126, GFM2, MAPK6, HDAC8, SPATA45, PLA2G12B, PDCD6IP, CNOT10, LINS1, PDCD11, NECTIN4, STMN2, SMIM7, EPYC, ABCC6, OSBPL3, PRPH2, TFCP2, ORAI1, BDH1, RAP2C, LAMB3, TCAP, MCF2L,
CCT4, COMMD1, MPO, YTHDC2, CYP1A1, TNS1, GML, HYAL2, TTR, PHLPP1, EPSTI1, ZNF615, H2BC12L, GLRX5, UNG, ZIK1, IVD, USP17L10, KRTAP5-7, ITPRIPL2, PPIH, DHX30, LANCL1, RPL37, SUPT20H,
MCM8, ARHGEF15, ADPGK, ZNF33B, SLC25A2, SMIM35, TTC38, PAQR8, FGL1, PRCD, USHBP1, NUTM2B, NUTM2A, TAF12, IL21R, SEPSECS, OCRL, DLL1, GATAD1, SPX, CFAP210, FYRD1, PYCR1, DRD1, ZHX3,
PPIAL4G, PPIAL4H, SNAPC1, ZUP1, ESD, STX6, CSAG3, CCND2, SIGLEC9, WDR26, TRPV2, GUCY2D, CHURC1-FNTB, RTL8A, EIF2AK3, PPIAL4E, AKAP17A, PGRMC1, ATF7IP, FUT2, TPRG1, AIFM1, PCSK1N, PNPLA2, PALD1,
PKMYT1, PEDS1, ABCB6, GPX8, ERBIN, CLIC2, TCL1B, CPED1, OR6C2, PADI3, DCAF1, TRIM68, ATP6V1G3, SLC17A1, ZNF573, SULT1A2, PRKG2, SEMA3E, TBC1D3I, SCN1A, SRRM1, MUC22, KRTAP2-3, SPANXA1, SPANXD,
APLP1, FANCD2OS, ENTPD3, NOTCH1, INTS1, BPI, TPO, FAM199X, USP17L1, RHOBTB2, SLC22A25, ALG5, OR5M8, PTHLH, SLC16A14, MFAP4, ENTREP1, UGT2B11, NTMT1, PDAP1, ARMC5, LRRC43, CDHR5, TXNL1, ZNF90,
GZMH, KRT9, GGT6, OR11H2, SHLD2, CROCC2, LRRC75B, RIPPLY3, CYGB, POLH, FCN1, TMEM37, ZNF606, CCDC146, CAPN6, AP2A2, PPP1R26, OR6M1, ASGR1, TMSB15C, DDA1, ARMH2, EFR3A, NSUN6, ARL5B,
UXT, VSIG4, DEFB110, NCK2, FRY, BCL2L2-PABPN1, SP140L, TFIP11, PTBP2, HOXB1, COA3, CLCA1, MAST4, CPB2, KRT34, PDE6A, DMAP1, PTGES3L-AARSD1, PTGES3L, RUNDC1, LRIF1, MYH8, MBNL1, TPM4, CNRIP1,
DNA2, CTNNAL1, XG, OVOL1, ZACN, RTL8B, TLL2, FABP12, PSMA2, MRPL32, ETFBKMT, HSD3B2, NFATC2, TBCA, ADAM8, SLC10A2, OR5M11, ORC6, PRSS56, PLCE1, SFT2D1, SMIM12, FGF13, CIB3, ZBP1,
ZSCAN22, KRTAP12-3, RRP1B, TMEM225, KLHL1, TMEM186, COL19A1, ETV1, ARHGEF19, XCR1, RYR3, MOK, SH3TC2, ZNF567, BLNK, LDHD, SELENOP, TAGLN2, CLDN15, POC1B-GALNT4, F13B, C1QTNF3, EIF4EBP3, TCF23, GNAT1,
CTBP1, LRRCC1, WDPCP, PTGR1, OR2V1, OR4F17, TEAD1, STAG3, CYCS, MMS22L, CFAP54, KIF20B, BLOC1S4, FAM217B, TCL1A, TMEM221, MAN2C1, MPPED1, ZNF132, SIGLEC12, PPM1N, OR4K3, ITGAE, PBX3, BTNL2,
TUBB6, ENY2, SLAMF8, ANTXR1, IL17RD, DEPP1, BRWD1, OR2A4, ATG14, KIF26A, TGIF2LX, RCOR2, HMCES, FAM110D, NCKIPSD, ADGRV1, IFNA14, CYYR1, CSF1, MYL3, ITGAL, LARP1B, TGM7, TTF2, STMN1,
GALNT17, PHTF1, QPCT, PEDS1-UBE2V1, FOXA3, LCE3B, NUDT12, C3AR1, TNFRSF17, SPATA46, TRAK2, NTNG2, CR1L, ZNF219, ZFP92, PTH2R, EIF5B, ZFP37, ITGB5, DUSP18, MMRN2, MICOS10, HORMAD2, PDE6H, IQCN,
MAK16, SLC6A20, CASP4, MIX23, IFITM2, ASB12, TLE5, KPLCE, PTN, LNX2, MTHFR, GCA, LRIT2, ATL3, SMIM29, TLE7, IGF2, FGF10, CITED1, GFI1B, RNASE1, TNFAIP2, CIPC, TRAT1, OCIAD1,
HIGD2A, NOP16, RAPGEF6, P2RX1, NME4, MPND, ZSCAN5B, PRRT3, KRT79, POLR3E, CIMIP1, BDKRB2, AGFG1, ZNF280B, CT47C1, ZNF418, LACRT, SPICP3, ZCCHC9, CENPL, NFATC2IP, TGIF2LY, PLPP6, TAS2R16, ACTL6B,
SLC39A2, PIGA, ZNF253, KANK3, CWC25, PLA2G4E, SLC45A2, POTEC, PRAMEF14, PRAMEF13, FARS2, DEFA1B, DEFA3, DEFA1, HYI, FRMD1, DLGAP5, HSFX2, UTP3, SLC67A1, TXNRD1, GOLGA6L10, GPR146, OR5B21, SSU72L3,
MYO1H, POSTN, SYAP1, IL6, LARGE2, ELL2, AKAP8, SSX3, ABCB4, RASGRF1, CDRT15L2, KRT82, RASL10B, EPPIN, EPPIN-WFDC6, HBP1, TACC1, FOXP3, RIMS3, UPK1B, PROC, CUL5, CYP27B1, MBD3L2, UGT2B4,
LMAN1L, SELENOH, H3-3A, STK4, SPAG8, PACRGL, MT1G, CCDC24, SP8, HEATR6, SCML1, COX4I2, KCTD20, PXT1, CFH, IMMP2L, ZC3H14, ANGPTL7, GREP1, PKLR, CA3, COQ9, CIAPIN1, EDN3, TMEM45B,
WBP1L, TGFBI, CCM2, HSPB7, KLHL4, PRR27, PDZD2, FAM90A17, FAM90A16, FAM90A9, FAM90A8, FAM90A18, ZNF749, ALDH1A3, FAM9A, OCSTAMP, BEST1, KHDC1, MT1F, FLAD1, TROAP, TLX1, DENND3, MUC16, SLC11A1,
ACTRT1, ALMS1, RAD51AP1, FERRY3, PDPN, CUL9, TMCC2, A1CF, TREML2, PFDN1, DTWD1, CHODL, ZNF215, FGFBP2, EFCAB5, SSR3, SYNE4, UQCC1, CPA4, SSU72L6, RESF1, ITGB8, CCDC43, C2CD2L, ITPA,
CHST11, HYAL4, VPS72, NLRP2B, SHMT1, MRPL36, UQCRC2, LIN9, YJU2B, OR10P1, CD93, SBK2, PDE4A, CD209, ZC3H12D, GPATCH2, MLF1, RAPSN, ACTBL2, IQGAP1, SPATA17, LRRC74B, PRAMEF26, DIPK1A, KRTAP26-1,
OTUD6A, VSIG1, PCDHGA5, ATP7A, FAM187A, PFDN4, PRAMEF7, HEXA, PFN1, FIBIN, ANKRD39, ANKRD23, CACNG1, CCDC141, DRAXIN, ZNF710, SEMA4G, CHI3L2, RASSF4, CRACR2A, WT1, PRR5L, RRP7A, FADS2, SMIM1,
CAV1, TAF9B, UCKL1, ACP7, VPS39, PISD, MAGED4, EEF1AKMT1, TRIM75, NEDD4L, RELN, PRRC1, TMEM119, CYP3A7-CYP3A51P, PAPPA, RTL3, TUFT1, UBASH3A, HS3ST1, NXPH1, ECT2, ADGRA1, ZSCAN10, ZNF22, CALML3,
VCP, HINT3, ALDH7A1, CYP2A7, AP1AR, SLC29A4, PEF1, GGTLC2, NAIP, HSD17B2, SSR4, KCNK4, NSFL1C, MIS18BP1, ARHGAP29, PYURF, PIGY, SAMD12, NMT1, SPRR2A, PARVG, PGP, TMEM278, ACKR4, GAB3,
ATP8B3, GYPC, ACKR1, TRDMT1, ZNF837, RPS5, SLA2, TCOF1, PSMD12, OR2T33, TYW2, ADRM1, LOC100996750, POLR3K, SNRNP25, EPHX4, LFNG, SMPX, SEC14L3, SAYSD1, ZNF700, AKAP14, RAD9B, LCAT, KRCC1,
EOLA2, DRG2, MTMR4, CCDC187, ASS1, IRF7, PLA2G2E, NDRG4, YOD1, SLC39A7, WDTC1, GNL2, ZNF784, TEPSIN, NDUFAF8, CARD14, CD8B, MED19, CNOT9, FAM25G, GPIHBP1, STAMBPL1, GFOD2, ZW10, PCMT1,
ADD1, PLXNB3, MGAT4C, PCDHGB4, CES4A, MFSD6L, ZSWIM8, C1R, SERPINA9, RPS6KL1, CTU1, FNDC8, ACSM3, C1QTNF8, APOBEC3C, ZDHHC9, SIX3, CARMIL1, BTBD18, GDF10, FBXW8, TAGLN, SLC24A4, XPO7, FAM47B,
FAT4, DMRTA1, TCTN3, TPSAB1, TBC1D31, CDK17, TOPBP1, IDNK, LLGL1, INSIG1, SDSL, ACOT1, FANCD2, UVSSA, TMCO5A, PCGF5, TMEM239, ARMC10, MATN3, RWDD3, RBM42, NQO1, CORO1A, TOR1AIP1, ERC2,
HOXA6, DHRS1, PMFBP1, GOLGA4, AP1S1, SPATA31F1, MS4A4E, SLC22A9, SLFN12, NLRX1, CCR3, FAM3C, BPIFB3, AVPI1, SLC17A8, MSMB, COMP, TMC1, OR14I1, ZCCHC17, SNRNP40, GNB1L, RTL10, FOXC1, QNG1,
MTRF1L, RNASE6, STING1, CFAP73, SESN3, PCDHGB1, TSPOAP1, KRT7, PDLIM4, CD9, CYP2C19, SLC27A4, TMIGD2, PTPN13, MMADHC, TECRL, IDH3B, MARCO, MPHOSPH8, ADRA1D, NHSL2, CCDC197, CCDC25, ESRRG, FAM204A,
PSMC3IP, IQCF1, NABP1, TMEM101, SALL2, GH2, PIGR, PPP1R9B, FHIT, CORO7-PAM16, CFAP74, CETN2, OR4A47, TMEM273, KRT38, APPL2, SLC16A4, TIRAP, PIGH, HSPA4L, ADAMTSL3, RNF225, ZNF570, ARMC6, HIBADH,
HABP2, JOSD1, TEX10, KLHDC8B, VGLL3, CCDC66, ZNF394, CA13, PLEKHO1, CHST6, STARD10, HOMER2, ACVRL1, TICAM1, RIPK4, ABT1, CCL28, MEOX2, ATP1B1, KNCN, ABHD6, PALMD, FLRT2, EGFR, CCDC148,
PKP4, LOXHD1, CCL5, MEIG1, DCLRE1C, VPS33A, EPCAM, AKAP4, MAGEB10, CABP7, SUSD6, TREH, AIFM2, LOC390937, ANKRD49, NUDT7, PPFIA3, TUBB8B, S100A7, COQ5, CERS6, STON2, RPS27A, GAS2, FANCF,
RIIAD1, DDI2, PRDM8, NBPF15, TMEM100, SPEGNB, PPIL4, RLBP1, OCM2, KRTAP19-8, SLC30A9, ARAP1, H2AJ, CTSA, TMEM69, GPBP1L1, EFS, TARS2, UBA6, PRDX5, SPATA31E1, ZNF433, SPCS1, DDX39A, DVL2,
APTX, SAFB, ZNF266, TMED7-TICAM2, NONO, KLHL18, IRF5, CTTN, PHACTR1, NUBP2, TAPBPL, GALNT12, HMBOX1, INTS9, SPINK1, UGT1A4, EIF3D, WNT9A, HDHD5, TCF19, CCHCR1, SEH1L, PAG1, COL16A1, MPV17,
GMEB1, UBOX5, CCNB2, NUFIP1, GPALPP1, ANKRD13A, RBBP9, TMEM9B, APOBEC3H, ADSS2, TMEM134, PSMB2, CFAP299, FAM90A23, FAM90A22, MT1E, KCMF1, IQCF3, DMTF1, GSTT4, SEPTIN3, TMEM242, OR5AN1, TRIM72, SLC7A13,
GK2, TEN1, E2F2, CDCA3, FAAH2, PXDNL, SFSWAP, TVP23A, CPXCR1, NDST3, RNASE10, LRRIQ4, SMOC2, UBE3D, RAB22A, TMEM210, LGR6, OR4C12, WASHC2A, WASHC2C, CD70, CBLL1, IL18, TMEM51, B2M,
RNASEL, GPR151, OR51E2, OR51C1, OR52K2, NME2, CANX, THEM6, DACH1, ZBTB45, SLC9B2, CYP1A2, LMTK2, RET, YBX2, SHF, PLGLB2, OR52B4, COPZ2, CBR4, NCOA2, RRP8, ILK, DPYD, PPIC,
GP2, ANKRD42-DT, HECA, TCEAL9, CCNQ, FREM1, SPHKAP, FAM162A, IL18RAP, RCN1, AURKA, CSTF1, ERLIN2, CCIN, PCDHGB5, TMEM41B, TMEM175, GAK, MMP1, ISL2, PARP6, ANXA6, ERP29, SERPINA5, OR14K1,
CYP4A22, TIMM10, ADGRF5, HSCB, COX10, USB1, CLXN, CEP131, PNN, SIX1, XKRX, VWA2, VWA8, POLK, TMEM256, AGBL5, HSD3B1, FAM90A7, WDR6, CHORDC1, UBE2V2, SLC5A1, EXOC1, ADORA3, FAM90A11,
ABHD14B, KCNAB1, ZBED5, MRPL35, PSME1, PITPNB, ARHGEF16, RHEX, CSNK2B, RB1CC1, PPP1R18, ZC3H12B, ZC4H2, WNT3A, SDHD, TIMM8B, STX7, SEC22B, MED20, PYCR2, ARHGAP18, DACT1, RGS18, DUSP13A, ZFP64,
MTERF2, PMVK, PTPRU, LCTL, PRR30, DNAI1, TMEM114, METTL21C, PCARE, ZGRF1, PRR3, ACOT6, OR2AG1, SLC4A8, GLYATL2, ENPP6, NYAP1, PHOSPHO2, KLHL23, ZSCAN23, SNX13, PRPF4, WDR17, EIF4G1, CNIH1,
PKHD1, NFYA, FNDC1, HNRNPAB, HBG1, IFNA1, SYT1, NAT9, CMTM8, PRX, ZNF584, BTF3L4, FAM234A, SLC39A4, S1PR4, ZNF205, SLC22A6, USP17L7, GSDMD, LRTM3, BORCS5, KANK4, SERF2, ELL3, GNRH2,
TINAG, LGALS4, GATA2, REPS1, ALG1L2, NFRKB, OR51V1, LTC4S, KIAA1210, RASD2, EIF5AL1, YY1, RFTN2, TMF1, MKRN1, CNTN5, CEP85, SBSPON, PLEKHA8, ZBTB39, KIF15, METTL25B, USP20, TRIM38, TREML1,
POU2AF1, XK, PLEKHH3, DUSP28, PLEKHB2, FKBP15, SRMS, KIAA2013, ZNF780A, CALHM6, OAZ2, PCNA, RABGGTB, FBP1, TOMM40, KRT20, ZNF484, CLDN20, MYORG, CD1B, ZNF737, USP53, LIMS1, RBM33-DT, TMEM168,
WNT5A, ARMC12, AOAH, PLG, WASF2, MLANA, HCN3, SOS1, VEZT, FGD6, SLC28A1, GPR42, PPP3R2, KRT78, GPT2, CNN1, NOSTRIN, WFDC5, ARG2, BCL2L11, SOX5, HSFX3, TMEM202, SREK1, MAGEB18,
RXFP2, ACTR6, APOBEC3B, IFT88, FAM24A, CCDC81, FADS6, ZIM3, FSIP1, MTFR2, VPS41, NR1H4, PKD2L1, ANKUB1, CCT2, GFAP, NFIB, HAO2, ATP13A5, GNPDA2, SRFBP1, MRPS21, USP42, ROCK2, SSR1,
QRSL1, RTN4IP1, CBFB, BCL7A, CD274, MS4A10, PARP11, FCAR, NOXRED1, AADACL4, ORMDL3, CEP95, TGM6, RABL2A, ZNF662, HSDL2, GALNT14, MEGF6, KHDC4, NBPF19, SPSB3, ACY1, SLC6A2, LSAMP, TNFAIP3

Link: https://ncbi.nlm.nih.gov/gene/6927
